Epithelial cell, Stomach
Mus musculus, CellMarker 2.0

Cell Ontology: CL:0000066
Papers: Troy/Tnfrsf19 marks epidermal cells that govern interfollicular epidermal renewal and cornification. Stem cell reports 2021 (PMID 34358453)
Tissue: Stomach
Condition: normal

Marker genes (1):
- Tnfrsf19 (tumor necrosis factor receptor superfamily, member 19): reported as Troy; experiment (PMID 34358453)
